# regulation of cilium movement

Organism: Homo sapiens
Source: Harmonizome dataset GO Biological Process Annotations 2025
Set type: biological process
Association: gene-biological process associations from curated gene annotations
Measurement: association by literature curation

Any process that modulates the rate, frequency, or extent of cilium movement, the directed, self-propelled movement of a cilium. (Gene Ontology, GO_0003352)

Genes (12):
- CCDC39 (coiled-coil domain 39 molecular ruler complex subunit)
- CCDC40 (coiled-coil domain 40 molecular ruler complex subunit)
- CFAP298 (cilia and flagella associated protein 298)
- CYB5D1 (cytochrome b5 domain containing 1)
- CFAP43 (cilia and flagella associated protein 43)
- DNAH11 (dynein axonemal heavy chain 11)
- CFAP206 (cilia and flagella associated protein 206)
- DRC1 (dynein regulatory complex subunit 1)
- DNAAF1 (dynein axonemal assembly factor 1)
- ODAD2 (outer dynein arm docking complex subunit 2)
- DRC2 (dynein regulatory complex subunit 2)
- CLXN (calaxin)

Link: http://amigo.geneontology.org/amigo/term/GO:0003352
